Organism: Homo sapiens
Source: DSigDB
Evidence: ChEMBL activity

Targets (1):
- HRH1 (histamine receptor H1)

Compound: azelastine
